# cellular response to caffeine

Organism: Gallus gallus
Source: Gene Ontology annotations
Aspect: biological process
Evidence codes: IEA electronic annotation; ISS sequence or structural similarity

Any process that results in a change in state or activity of a cell (in terms of movement, secretion, enzyme production, gene expression, etc.) as a result of a caffeine stimulus. Caffeine is an alkaloid found in numerous plant species, where it acts as a natural pesticide that paralyzes and kills certain insects feeding upon them.

Genes annotated directly (4):
- CASQ2 (calsequestrin 2): involved in, IEA
- LOC101748756 (ryanodine receptor 1-like): involved in, IEA
- RYR2 (ryanodine receptor 2): involved in, IEA
- CACNA1S (calcium voltage-gated channel subunit alpha1 S): involved in, ISS

Identifier: GO:0071313
Parent terms: is a response to caffeine; is a cellular response to alkaloid; is a cellular response to purine-containing compound
